Organism: Homo sapiens
Source: Enrichr library Achilles fitness
Set type: genes whose shRNA knockdown changes the fitness of a cancer cell line more than in other lines
Resource: http://www.broadinstitute.org/achilles

Fitness increased (74):
G3BP1, OTUB2, POLA2, AZIN1, ANXA1, MYO18A, ARHGAP20, PGF, MCTP1, LRP12, CELSR1, TRIM45, CYP21A1P, NPTN, CD7, PGM5, PEBP1, ATP12A, IRAG2, ZNF625-ZNF20, TMPRSS11D, PIN1, UBQLN4, ST3GAL5, FGD5,
OSTM1, PARP12, TRPS1, OPN5, BMPR2, UBL4B, FBXL5, CD248, PPIL4, AQP3, CYBA, CASP7, LILRP2, ZNF20, ARL13B, SNTB1, FTH1P3, SLC17A7, AHCYL1, CYP4F22, SULT4A1, GRK7, MAP2K3, FOXK1, CLIP1,
TMEM9, MTNR1B, TP53, SLC5A11, ZNF57, ADAMTS6, SLC25A27, PGAM1, OR6B3, ADAMTS18, ITGA2B, SLCO4A1, CHRNG, UGT1A1, ILK, PTGER3, GUCY2F, TPMT, SOX14, TMEM14A, GALNT6, GUCY2C, CYP21A2, CLXN

Fitness decreased (146):
- LEO1 (LEO1 component of Paf1/RNA polymerase II complex)
- TOPBP1 (DNA topoisomerase II binding protein 1)
- PRPF38A (pre-mRNA processing factor 38A)
- UTP4 (UTP4 small subunit processome component)
- CNNM4 (cyclin and CBS domain divalent metal cation transport mediator 4)
- CYC1 (cytochrome c1)
- HSPD1 (heat shock protein family D (Hsp60) member 1)
- HOXA9 (homeobox A9)
- MUL1 (mitochondrial E3 ubiquitin protein ligase 1)
- EIF2S2 (eukaryotic translation initiation factor 2 subunit beta)
- VTA1 (vesicle trafficking 1)
- UBE2L3 (ubiquitin conjugating enzyme E2 L3)
- MRPL37 (mitochondrial ribosomal protein L37)
- DLST (dihydrolipoamide S-succinyltransferase)
- TRIM36 (tripartite motif containing 36)
- OGT (O-linked N-acetylglucosamine (GlcNAc) transferase)
- PPP2CA (protein phosphatase 2 catalytic subunit alpha)
- MCM2 (minichromosome maintenance complex component 2)
- ATP5PD (ATP synthase peripheral stalk subunit d)
- CLNS1A (chloride nucleotide-sensitive channel 1A)
- BUB1 (BUB1 mitotic checkpoint serine/threonine kinase)
- COX4I1 (cytochrome c oxidase subunit 4I1)
- PAN2 (poly(A) specific ribonuclease subunit PAN2)
- ABCB1 (ATP binding cassette subfamily B member 1)
- MRPL12 (mitochondrial ribosomal protein L12)
- PCDH15 (protocadherin related 15)
- TSC1 (TSC complex subunit 1)
- EGLN1 (egl-9 family hypoxia inducible factor 1)
- GPN3 (GPN-loop GTPase 3)
- UFC1 (ubiquitin-fold modifier conjugating enzyme 1)
- ABCB7 (ATP binding cassette subfamily B member 7)
- ENAM (enamelin)
- SEC13 (SEC13 homolog, nuclear pore and COPII component)
- PSMC2 (proteasome 26S subunit, ATPase 2)
- ATF4 (activating transcription factor 4)
- HOXD11 (homeobox D11)
- TAF8 (TATA-box binding protein associated factor 8)
- NSMCE1 (NSE1 component of SMC5/6 complex)
- PSMA7 (proteasome 20S subunit alpha 7)
- GSTP1 (glutathione S-transferase pi 1)
- CHRNA4 (cholinergic receptor nicotinic alpha 4 subunit)
- IMPDH2 (inosine monophosphate dehydrogenase 2)
- COPE (coat protein complex I subunit epsilon)
- HNRNPK (heterogeneous nuclear ribonucleoprotein K)
- ATP5PO (ATP synthase peripheral stalk subunit OSCP)
- VPS29 (VPS29 retromer complex component)
- TRIM17 (tripartite motif containing 17)
- SNRPD1 (small nuclear ribonucleoprotein D1 polypeptide)
- TIMM50 (translocase of inner mitochondrial membrane 50)
- MRPL38 (mitochondrial ribosomal protein L38)
- OGDH (oxoglutarate dehydrogenase)
- TXN (thioredoxin)
- COPB2 (coat protein complex I subunit beta 2)
- ITGAV (integrin subunit alpha V)
- EIF6 (eukaryotic translation initiation factor 6)
- PRP4K (pre-mRNA processing factor kinase PRP4K)
- UQCRQ (ubiquinol-cytochrome c reductase complex III subunit VII)
- RNPS1 (RNA binding protein with serine rich domain 1)
- PURA (purine rich element binding protein A)
- MYL7 (myosin light chain 7)
- MRPS28 (mitochondrial ribosomal protein S28)
- DDX39B (DExD-box helicase 39B)
- NCBP2 (nuclear cap binding protein subunit 2)
- HCCS (holocytochrome c synthase)
- AIFM1 (apoptosis inducing factor mitochondria associated 1)
- WBP11 (WW domain binding protein 11)
- EXOSC8 (exosome component 8)
- COX7C (cytochrome c oxidase subunit 7C)
- PARP6 (poly(ADP-ribose) polymerase family member 6)
- ATP5F1EP2 (ATP synthase F1 subunit epsilon pseudogene 2)
- WFDC12 (WAP four-disulfide core domain 12)
- PSMD2 (proteasome 26S subunit ubiquitin receptor, non-ATPase 2)
- SNRPF (small nuclear ribonucleoprotein polypeptide F)
- NDUFS1 (NADH:ubiquinone oxidoreductase core subunit S1)
- TUBG1 (tubulin gamma 1)
- DHX30 (DExH-box helicase 30)
- SPATS2L (spermatogenesis associated serine rich 2 like)
- TNS3 (tensin 3)
- SLC10A4 (solute carrier family 10 member 4)
- HLX (H2.0 like homeobox)
- NDUFA10 (NADH:ubiquinone oxidoreductase subunit A10)
- NDUFS7 (NADH:ubiquinone oxidoreductase core subunit S7)
- RBBP6 (RB binding protein 6, ubiquitin ligase)
- COX11 (cytochrome c oxidase copper chaperone COX11)
- SLC14A2 (solute carrier family 14 member 2)
- EXO1 (exonuclease 1)
- ARID1B (AT-rich interaction domain 1B)
- TAF2 (TATA-box binding protein associated factor 2)
- CUL5 (cullin 5)
- GPS1 (G protein pathway suppressor 1)
- USP7 (ubiquitin specific peptidase 7)
- KHDRBS1 (KH RNA binding domain containing, signal transduction associated 1)
- SRRT (serrate, RNA effector molecule)
- PAWR (pro-apoptotic WT1 regulator)
- DLG5 (discs large MAGUK scaffold protein 5)
- PSMC4 (proteasome 26S subunit, ATPase 4)
- NIFK (nucleolar protein interacting with the FHA domain of MKI67)
- NDUFA11 (NADH:ubiquinone oxidoreductase subunit A11)
- CYP17A1 (cytochrome P450 family 17 subfamily A member 1)
- AMDHD1 (amidohydrolase domain containing 1)
- RPS25 (ribosomal protein S25)
- EIF2B3 (eukaryotic translation initiation factor 2B subunit gamma)
- CALML4 (calmodulin like 4)
- TOX2 (TOX high mobility group box family member 2)
- SUZ12 (SUZ12 polycomb repressive complex 2 subunit)
- IMPG2 (interphotoreceptor matrix proteoglycan 2)
- HYLS1 (HYLS1 centriolar and ciliogenesis associated)
- NDUFV1 (NADH:ubiquinone oxidoreductase core subunit V1)
- ARHGEF15 (Rho guanine nucleotide exchange factor 15)
- ZFAND3 (zinc finger AN1-type containing 3)
- PRPF6 (pre-mRNA processing factor 6)
- UBE2D3 (ubiquitin conjugating enzyme E2 D3)
- ATP5F1A (ATP synthase F1 subunit alpha)
- PSME1 (proteasome activator subunit 1)
- ANAPC2 (anaphase promoting complex subunit 2)
- NUP205 (nucleoporin 205)
- ZNF91 (zinc finger protein 91)
- TATDN2 (TatD DNase domain containing 2)
- PDE6B (phosphodiesterase 6B)
- KLF15 (KLF transcription factor 15)
- IK (IK cytokine)
- WDR83 (WD repeat domain 83)
- OGFOD2 (2-oxoglutarate and iron dependent oxygenase domain containing 2)
- MDM4 (MDM4 regulator of p53)
- RNF40 (ring finger protein 40)
- RNASE8 (ribonuclease A family member 8)
- PRPF3 (pre-mRNA processing factor 3)
- DNAJA3 (DnaJ heat shock protein family (Hsp40) member A3)
- CRNN (cornulin)
- POLG2 (DNA polymerase gamma 2, accessory subunit)
- RPS17 (ribosomal protein S17)
- SLA2 (Src like adaptor 2)
- PAFAH1B1 (platelet activating factor acetylhydrolase 1b regulatory subunit 1)
- PSMC5 (proteasome 26S subunit, ATPase 5)
- POLR2B (RNA polymerase II subunit B)
- PAX8 (paired box 8)
- DDX46 (DEAD-box helicase 46)
- ATP6V1G2-DDX39B (ATP6V1G2-DDX39B readthrough (NMD candidate))
- ATP5F1C (ATP synthase F1 subunit gamma)
- PPIE (peptidylprolyl isomerase E)
- DHX37 (DEAH-box helicase 37)
- ERCC2 (ERCC excision repair 2, TFIIH core complex helicase subunit)
- VPS13D (vacuolar protein sorting 13 homolog D)
- POLR2C (RNA polymerase II subunit C)
- TAF11 (TATA-box binding protein associated factor 11)
- CTNNBL1 (catenin beta like 1)

Gene set: TOV21G-ovary
